peb-1 (FLYWCH-type zinc finger-containing protein peb-1)
Caenorhabditis elegans, TFLink, small-scale evidence

Targets (1):
- myo-2 (Myosin-2): inferred by curator [ORegAnno]; PMID 11203704, 26578589
